tRNA wobble cytosine modification
Caenorhabditis elegans, Gene Ontology annotations

The process in which a cytosine at position 34 of a tRNA is post-transcriptionally modified. The wobble nucleoside of the tRNA sequence  (position 34) corresponds to the first position of the anticodon.

Identifier: GO:0002101
Parent terms: is a tRNA wobble base modification
Child terms with annotated genes: tRNA wobble base cytosine methylation (1)
Aspect: biological process
Evidence codes: IBA biological aspect of ancestor

Genes annotated directly (1):
- nath-10 (RNA cytidine acetyltransferase): involved in, IBA

Further genes annotated to more specific terms (1):
nsun-2
